BOR syndrome
Homo sapiens, Orphanet rare diseases and associated genes

A rare otomandibular dysplasia syndrome characterized by branchial arch anomalies (branchial clefts, fistulae, cysts), malformations of the ear associated with hearing impairment (malformations of the auricle with pre-auricular pits, conductive or sensorineural hearing impairment), and renal malformations (urinary tree malformation, renal hypoplasia or agenesis, renal dysplasia, renal cysts).

Identifier: ORPHA:107
Parent terms: is a Otomandibular dysplasia associated with monogenic syndromes; is a Branchial arch or oral-acral syndrome; is a Syndrome or malformation associated with head and neck malformations; is a Multiple congenital anomalies/dysmorphic syndrome without intellectual disability; is a Rare syndromic genetic deafness; is a Syndromic renal or urinary tract malformation; is a Genetic multiple congenital anomalies/dysmorphic syndrome without intellectual disability; is a Genetic branchial arch or oral-acral syndrome; is a Genetic syndrome or malformation associated with head and neck malformations

Associated genes (3):
- SIX5 (SIX homeobox 5): disease-causing germline mutation(s), PMID:20301554
- EYA1 (EYA transcriptional coactivator and phosphatase 1): disease-causing germline mutation(s), PMID:20301554
- SIX1 (SIX homeobox 1): disease-causing germline mutation(s), PMID:20301554
